Organism: Homo sapiens
Source: CellMarker 2.0
Tissue: Antecubital vein
Condition: normal

Marker genes (5):
- CD34 (CD34 molecule): experiment (PMID 25679506)
- ENG (endoglin): experiment (PMID 25679506)
- ITGAM (integrin subunit alpha M): experiment (PMID 25679506)
- MCAM (melanoma cell adhesion molecule): reported as CD146; experiment (PMID 25679506)
- PTPRC (protein tyrosine phosphatase receptor type C): reported as CD45; experiment (PMID 25679506)

Cell type: Endothelial cell, Antecubital vein
Cell Ontology: CL:0000115
Papers: A novel minimally-invasive method to sample human endothelial cells for molecular profiling. PloS one 2015 (PMID 25679506)
